# Single cell expression cluster 40: Monocytes & Neutrophils - Inflammatory signaling

Organism: Homo sapiens
Source: Human Protein Atlas

Genes (283):
ABL2, ACOD1, ACSL3, ADA, ADA2, ADAM17, ADAMTS2, ADGRE1, AGPAT4, AGTRAP, AIF1, AMPD2, AMPH, APBB3, ARFGAP3, ARHGEF2, ARL8B, ARPC2, ARPC3, ARRB2, ARRDC3, ATP2B1, BACH1, BCAT1, C1orf162,
C5AR2, CAPNS1, CARD16, CASP1, CCDC69, CCL20, CCL7, CCR2, CCR5, CCRL2, CD109, CD1D, CD300C, CD300E, CD300H, CD300LB, CD300LD, CD300LF, CD302, CD33, CD44, CEACAM4, CELA1, CHST7, CKLF,
CLEC6A, CLEC7A, CLIP4, CNPY3, COMMD9, COTL1, CRADD, CSK, CTNNB1, CTSS, CXCL2, CXCL3, CXorf38, CYBC1, DAZAP2, DENND10, DENND1A, DMXL2, DNAJB12, DNAJC7, DRAM1, DTX3L, DUSP6, DYNC1H1, EAF1,
EEIG2, EHBP1L1, EIF4E, EMILIN2, ENSG00000254979, ENSG00000289724, EPB41L3, EREG, EVI2B, EVI5, FAM120A, FCN1, FES, FGD2, FGL2, FGR, FLT3, FNDC3A, FNIP2, GAS7, GIMAP2, GLIPR1, GLIPR2, GMFG, GNAI2,
GNL3L, GNS, GPBAR1, GPCPD1, GPR132, GPR183, GPR84, HCFC1, HEATR3, ICAM3, IFNGR1, IL10, IL10RA, IL19, IL1B, IL6R, INIP, INPPL1, IRAK1, IRF5, ITGB2, JARID2, JDP2, KCNAB2, KMO,
KYNU, LACTB, LAPTM5, LAT2, LFNG, LILRA1, LILRA2, LILRA5, LIMD2, LONRF3, LPXN, LRRC25, LSM10, LSM6, LST1, MACROH2A1, MAMLD1, MANBA, MAP2K1, MAP3K8, MAPKAPK3, MGAT1, MMP19, MPEG1, MPHOSPH6,
MYD88, MYO1G, MYO9B, NACC2, NAGA, NBPF10, NBPF14, NCKAP1L, NCOR2, NCR3LG1, NFAT5, NFKBIE, NINJ1, NKIRAS2, NLRP3, NOCT, NOD2, NUDT16, NUMA1, NUP214, OGDH, OGFR, OLR1, OR4Q2, OSCAR,
PAPSS2, PARVG, PCBP1, PES1, PGLS, PICK1, PIM3, PLCB2, PLCXD1, POLR1F, PPARD, PPIF, PPP1R9B, PPP4R3A, PRKAG2, PSMB10, PTGER2, PTK2B, PTPN6, PURB, PYCARD, QNG1, RASGEF1B, RGS19, RHEB,
RHOG, RIN3, RNF130, RNF228, RXRA, SAMHD1, SAP30, SCNM1, SDS, SEC11A, SECTM1, SEMA6B, SERPINB2, SERPINB8, SERPINB9, SH3BP2, SH3TC1, SIDT2, SIGLEC10, SIGLEC16, SIPA1L1, SLC11A2, SLC16A10, SLC16A6, SLC38A12,
SLC46A2, SLC66A3, SLC8B1, SNX17, SNX18, SNX20, SPI1, SPIDR, SRA1, STARD3NL, STARD4, STAT2, STAT5A, STX10, STX4, SUFU, TAOK3, TCHH, TCIRG1, TES, TET2, THBS1, THEMIS2, TIPE2, TM9SF4,
TMEM121B, TMEM123, TMEM170B, TNFRSF1B, TNFSF13B, TNIP3, TRIM8, TRMT6, TRPS1, TYMP, TYROBP, UBAC2, UBE2E1, USP12, VAV2, VCAN, VEGFA, VHL, VMA21, VPS35, VSIR, WAS, ZBED6, ZBTB43, ZC3H12C,
ZDHHC7, ZEB2, ZFX, ZFY, ZFYVE16, ZNF581, ZNF697, ZRSR2
